# presynaptic endocytic zone membrane (GO:0098835)

Organism: Rattus norvegicus
Source: miEAA, GO Annotations indirect mature

microRNAs (1):
rno-miR-140-3p
